RHOD (Homo sapiens): relations recorded in MSigDB transcription factor motif sets

RHOD has its expression controlled by ETS2; HNF1A; MEIS1; MYOG; POU1F1; POU3F2; REPIN1; RFX1; TCF3.